embryonic lung development
Macaca mulatta, Gene Ontology annotations

The process occurring during the embryonic phase whose specific outcome is the progression of the lung over time, from its formation to the mature structure.

Identifier: GO:1990401
Parent terms: is a embryonic organ development
Aspect: biological process
Evidence codes: IEA electronic annotation

Genes annotated directly (2):
- PDGFA (platelet derived growth factor subunit A): involved in, IEA
- TBX4 (T-box transcription factor 4): involved in, IEA
